uridylyltransferase activity
Aspergillus nidulans FGSC A4, Gene Ontology annotations

Catalysis of the transfer of an uridylyl group to an acceptor.

Identifier: GO:0070569
Synonyms: uridyl transferase activity; uridyltransferase activity
Parent terms: is a nucleotidyltransferase activity
Child terms with annotated genes: UDP-N-acetylglucosamine diphosphorylase activity (1); UDP-glucose:hexose-1-phosphate uridylyltransferase activity (1); RNA uridylyltransferase activity (1); UTP-monosaccharide-1-phosphate uridylyltransferase activity (1)
Aspect: molecular function
Evidence codes: IEA electronic annotation

Genes annotated directly (2):
- ugp1 (UTP glucose-1-phosphate uridylyltransferase): enables, IEA
- ANIA_09094 (UDP-N-acetylglucosamine diphosphorylase): enables, IEA

Further genes annotated to more specific terms (2):
ANIA_06182, ANIA_07748
